Organism: Homo sapiens
Source: Rat Genome Database disease ontology annotations
Evidence codes: IAGP association of genotype and phenotype

Genes annotated directly (1):
- TLE6 (TLE family member 6, subcortical maternal complex member): IAGP from ClinVar; IAGP from OMIM; IAGP from ClinVar PMID:25741868

Disease: oocyte/zygote/embryo maturation arrest 15
An oocyte/zygote/embryo maturation arrest that is characterized by severely impaired zygote formation despite ovulation proceeding normally and retrieved oocytes appearing normal that has material basis in homozygous mutation in the TLE6 gene on chromosome 19p13.3.
Identifier: DOID:0061317
Synonyms: OZEMA15; preimplantation embryonic lethality 1; PREMBL1; TLE6-related condition
Parent terms: is a autosomal recessive disease; is a oocyte/zygote/embryo maturation arrest; is a Embryo Loss; is a Female Infertility
